# positive regulation of histamine secretion by mast cell (GO:1903595)

Organism: Homo sapiens
Source: miEAA, GO Annotations indirect mature

microRNAs (59):
hsa-miR-1-3p, hsa-miR-100-5p, hsa-miR-10a-5p, hsa-miR-10b-5p, hsa-miR-124-3p, hsa-miR-125a-5p, hsa-miR-130b-5p, hsa-miR-16-5p, hsa-miR-187-5p, hsa-miR-193b-3p, hsa-miR-203a-3p, hsa-miR-20b-3p, hsa-miR-218-5p, hsa-miR-221-3p, hsa-miR-222-3p, hsa-miR-26b-5p, hsa-miR-3125, hsa-miR-3137, hsa-miR-3144-3p, hsa-miR-32-3p, hsa-miR-345-3p, hsa-miR-3606-3p, hsa-miR-3658, hsa-miR-377-5p, hsa-miR-3916,
hsa-miR-4428, hsa-miR-449b-3p, hsa-miR-4524b-3p, hsa-miR-455-3p, hsa-miR-4659a-5p, hsa-miR-4659b-5p, hsa-miR-4691-3p, hsa-miR-4732-5p, hsa-miR-4753-3p, hsa-miR-4768-5p, hsa-miR-504-5p, hsa-miR-511-3p, hsa-miR-513a-3p, hsa-miR-513c-3p, hsa-miR-548v, hsa-miR-580-3p, hsa-miR-6086, hsa-miR-6507-5p, hsa-miR-655-5p, hsa-miR-6758-5p, hsa-miR-6809-3p, hsa-miR-6817-3p, hsa-miR-6832-5p, hsa-miR-6833-3p, hsa-miR-6856-5p,
hsa-miR-6859-5p, hsa-miR-6873-3p, hsa-miR-7-5p, hsa-miR-7110-3p, hsa-miR-7156-3p, hsa-miR-7162-3p, hsa-miR-877-5p, hsa-miR-93-5p, hsa-miR-944
